regulation of RNA stability
Danio rerio, ZFIN single-gene phenotypes, by affected structure or process

Any process that modulates the propensity of RNA molecules to degradation. Includes processes that both stabilize and destabilize RNAs.

Identifier: GO:0043487
Parent terms: is a regulation of catabolic process; is a post-transcriptional regulation of gene expression; is a regulation of RNA metabolic process; is a regulation of biological quality
Regulates: regulates RNA catabolic process
Child terms with annotated genes: regulation of mRNA stability (1); RNA destabilization (1)
Aspect: biological process

Genes whose perturbation gives this phenotype (1):
- mir27b (microRNA 27b): (disrupted) WT + MO2-mir27b ZDB-PUB-120110-17

Further genes annotated to more specific terms (1):
ptgfrna
